Set: PRR3 human tf ARCHS4 coexpression
Species: Homo sapiens
Database: Enrichr library ARCHS4 TFs Coexp
Set type: genes whose expression correlates most with the named gene across public RNA-seq samples
Resource: http://amp.pharm.mssm.edu/archs4

Genes (299):
AC008072.1, AC110926.4, AC111200.2, AC156455.2, ACBD7, ADAM29, ADAMTSL3, ADGRD2, AGO3, AGRP, AL023806.1, AL365202.1, ALG14, AP006285.1, AP006285.2, AP1M1, AP4S1, ARHGAP42P5, ARL17B, ARPP21, ASB3, ASMT, ATAT1, ATCAY, ATP1A4,
ATP6AP1L, BNIP3P37, C12orf43, C12orf60, C12orf76, C15orf40, C1orf167, C2orf81, C2orf92, C4orf36, C5AR2, C6orf141, C9orf85, CA5A, CATIP, CCDC122, CCDC125, CCDC150, CDKL5, CEACAM22P, CFAP69, CFAP74, CFAP92, CFAP97D1, CHAF1B,
CHRNB4, CHST12, CLLU1, CLN5, CMB9-22P13.1, CNTNAP3, COPS7B, CPT1C, CRYBB2P1, CSTPP1, CTC-281F24.3, CTD-2554C21.2, CYB5R5, CYP27C1, DBF4B, DELEC1, DLEU1, EFCAB11, F2RL3, FAAP24, FAM153CP, FAM221A, FAM228B, FBXL18, FBXO48,
FGF13, FLRT3, FMO6P, FOXL2NB, FRMPD1, FSIP2, GALR1, GEMIN6, GLB1L3, GLIPR1L2, GNRHR2, GRIA1, GRIK2, GSTA4, GTF2IP7, GTF2IRD2, GTPBP10, HCAR1, HDAC1P2, HELB, HERC2P5, HMGB1P8, HNRNPA1P54, HTR3B, HYKK,
HYPK, IBA57, IFT20, IGHVII-30-43, INO80C, IZUMO1, IZUMO2, KATNAL2, KCNJ5, KCNV1, KCTD19, KIF6, KIR3DX1, L3MBTL1, LDHAL6CP, LETM2, LHFPL5, LINC02210, LINC02898, LRRC36, LRRC49, LRRC57, LYPD5, LYRM4, LYRM7,
MAGI2, MAS1, MCF2L2, METTL2B, METTL6, MGAT4C, MGC2752, MLLT11, MOGAT3, MORN3, MPLKIP, MRPL37P1, MRPL48, MRPS17P1, MSH5, MYO3B, NCBP3, NDUFAF5, NECTIN4-AS1, NKAP, NPFFR1, NREP, NUGGC, NXNL2, OLA1P3,
OPHN1, OR7D2, ORC4, P2RX5-TAX1BP3, PAAF1, PATE4, PCDH11Y, PCDHA4, PCDHB1, PCDHGA6, PCDHGA8, PDCD6IPP2, PDE11A, PDE4C, PDZD7, PGBD4, PKD1L2, PLEKHD1, POLN, POLR2J3, PPP5D1P, PRKAB1, PROSER3, RAD51D, RASEF,
RBM17P2, RBM17P3, RILPL1, RIPPLY3, RNFT2, RP11-111M22.2, RP11-138C24.2, RP11-153I24.5, RP11-153M7.3, RP11-15G8.1, RP11-266L9.1, RP11-286N22.8, RP11-2I17.1, RP11-307A17.2, RP11-339B9.1, RP11-386I23.1, RP11-390M11.1, RP11-455G16.1, RP11-583F2.1, RP11-586D19.1, RP11-58E21.1, RP11-624J6.2, RP11-749H20.3, RP11-74M13.4, RP11-804M7.1,
RP3-449O17.1, RP5-1000K24.2, RPP14, RPS6KA5, RPS6P20, RSKR, SCAND2P, SFXN2, SLC14A2, SLC25A16, SLC27A5, SLC35E3, SLC36A2, SLC37A3, SLC52A1, SNRNP35, SPATA6L, SPC25, SPIRE2, SPRYD4, STOML1, SUZ12P1, TAF8, TCEANC2, TCTN1,
TCTN2, TERB1, THAP6, THSD7A, TLCD2, TMEM105, TMEM116, TMEM192, TMEM213, TMEM78, TOGARAM2, TPTE2P2, TRIM73, TRMT9B, TSLIG3C, TSPAN10, TUBA1A, UNC79, USHBP1, WDPCP, WDR73, WDR97, WTIP, XKR4, XKR5,
XKR9, XPNPEP3, XRCC2, YWHAQP5, ZBTB25, ZBTB3, ZBTB8A, ZBTB8B, ZC3H8, ZDHHC15, ZDHHC24, ZKSCAN3, ZNF26, ZNF264, ZNF283, ZNF320, ZNF333, ZNF345, ZNF37BP, ZNF382, ZNF396, ZNF397, ZNF419, ZNF426, ZNF431,
ZNF445, ZNF484, ZNF506, ZNF527, ZNF548, ZNF556, ZNF621, ZNF665, ZNF674, ZNF677, ZNF684, ZNF70, ZNF713, ZNF716, ZNF766, ZNF774, ZNF793, ZNF8, ZNF829, ZNF850, ZNF891, ZNF969P, ZNF99, ZSCAN5A
